Disease: peroxisome biogenesis disorder 8B
Species: Mus musculus
Database: Alliance of Genome Resources disease annotations
Description: A peroxisomal biogenesis disorder that is characterized by the overlapping phenotypes of neonatal adrenoleukodystrophy and infantile Refsum disease and that has material basis in homozygous mutation in the PEX16 gene on chromosome 11p11.
Identifier: DOID:0081437
Synonyms: PBD8B
Parent terms: is a autosomal recessive disease; is a peroxisomal biogenesis disorder
Evidence codes: IEA electronic annotation

Associated genes (1):
- Pex16 (peroxisomal biogenesis factor 16): implicated via orthology, IEA based on PEX16 (Hsa)
